autosomal dominant Emery-Dreifuss muscular dystrophy 2
Homo sapiens, Alliance of Genome Resources disease annotations

An Emery-Dreifuss muscular dystrophy that has material basis in an autosomal dominant mutation of the LMNA gene on chromosome 1q22.

Identifier: DOID:0070247
Synonyms: autosomal dominant limb-girdle muscular dystrophy type 1B; EDMD2; EMD2; Emery Dreifuss muscular dystrophy 2; Emery-Dreifuss muscular dystrophy, autosomal dominant; Hauptmann-Thannhauser muscular dystrophy
Parent terms: is a autosomal dominant limb-girdle muscular dystrophy; is a Autosomal Emery-Dreifuss Muscular Dystrophy
Evidence codes: IAGP association of genotype and phenotype; IEA electronic annotation

Associated genes (3):
- LMNA (lamin A/C): implicated via orthology, IEA based on LamC (Dme) | implicated, IAGP PMID:10814726; IAGP PMID:17701980; IAGP PMID:10080180; 1 more
- LMNB1 (lamin B1): implicated via orthology, IEA based on LamC (Dme)
- LMNB2 (lamin B2): implicated via orthology, IEA based on LamC (Dme)
